microRNA set: regulation of systemic arterial blood pressure by aortic arch baroreceptor feedback (GO:0003026)
Species: Mus musculus
Database: miEAA, GO Annotations indirect mature

microRNAs (1):
mmu-miR-301b-3p
